poly(A)+ mRNA export from nucleus
Rattus norvegicus, Gene Ontology annotations

The directed movement of poly(A)+ mRNA out of the nucleus into the cytoplasm.

Identifier: GO:0016973
Synonyms: poly(A) mRNA export from nucleus; poly(A)+ mRNA export from cell nucleus; poly(A)+ mRNA export out of nucleus; poly(A)+ mRNA transport from nucleus to cytoplasm; poly(A)+ mRNA-nucleus export
Parent terms: is a mRNA export from nucleus
Aspect: biological process
Evidence codes: IBA biological aspect of ancestor; IEA electronic annotation; ISO sequence orthology

Genes annotated directly (7):
- Gle1 (GLE1 RNA export mediator): involved in, IEA; IBA
- Gle1l1 (GLE1 RNA export mediator like 1): involved in, IEA; IBA
- Mcm3ap (minichromosome maintenance complex component 3 associated protein): involved in, IEA; ISO
- Nxf1 (nuclear RNA export factor 1): acts upstream of or within, ISO | involved in, IBA
- Pcid2 (PCI domain containing 2): involved in, IBA; ISO
- Poldip3 (DNA polymerase delta interacting protein 3): involved in, IBA; IEA; ISO
- Thoc2 (THO complex subunit 2): involved in, IBA; IEA; ISO

Genes annotated directly: involved in, IBA (12):
- Sarnp (SAP domain containing ribonucleoprotein)
- Thoc2l (THO complex subunit 2-like)
- Nup93 (nucleoporin 93)
- Nxt1 (nuclear transport factor 2-like export factor 1)
- Nup133 (nucleoporin 133)
- Rasl2-9 (RAS-like, family 2, locus 9)
- Nxt2 (nuclear transport factor 2-like export factor 2)
- Ran (RAN, member RAS oncogene family)
- Nup160 (nucleoporin 160)
- Iws1 (interacts with SUPT6H, CTD assembly factor 1)
- Ddx25 (DEAD-box helicase 25)
- Zc3h11d (zinc finger CCCH-type containing 11D)

Genes annotated directly: involved in, ISO (4):
LOC134485936, Pabpn1, Eny2, Zc3h11a
